Organism: Homo sapiens
Source: Harmonizome dataset GO Molecular Function Annotations 2025
Set type: molecular function
Association: gene-molecular function associations from curated gene annotations
Measurement: association by literature curation

Genes (10):
KDM2A, KDM2B, RIOX2, KDM4C, KDM7A, KDM8, RIOX1, KDM4A, KDM4B, PHF8

Gene set: histone H3K36 demethylase activity
Link: http://amigo.geneontology.org/amigo/term/GO:0051864
